Organism: Homo sapiens
Source: ChEA3 tissue library, adipose
Content: genes co-expressed with the factor in samples of this tissue

Co-expressed genes (300):
PPP1R3F, DDX54, DEAF1, ZNF282, PRMT1, PPAN, FARSA, JMJD4, ATP5MF-PTCD1, LRRC45, PES1, ATAD3A, THOP1, PUSL1, KEAP1, ARMC6, RNF40, ASL, WDR83, LRWD1, HSPBP1, CIAO3, ESS2, DNAJA3, TMED1,
HAGHL, GCAT, TIGD5, GALK1, RUVBL2, RNF215, TTLL11, CTB-50L17.10, ST6GALNAC4, LONP1, TMEM161A, GMPPA, ZNF576, ZNF446, DUS3L, TBL3, AP2A1, SGTA, MRPL17, TARBP2, SCYL1, ZNF346, ZNRD2, TSEN34, C16orf95,
PRPF4, ZBTB17, WDR25, RABEP2, UQCRC1, CENPBD2P, HYAL3, TIMM44, POLR3D, AP1S1, HPS6, EXOSC5, ZSCAN20, GPSM1, PPIB, NTHL1, PDCD11, KDM1A, TEX264, SUGCT, EVI5L, PGLS, RTKN, LENG1, DHX37,
DDX49, GTF2F1, PANK4, FZR1, MRM3, YRDC, SCAP, TRAF7, EIPR1, QPCTL, ECSIT, PACSIN3, RHBDD3, SNPH, HYLS1, MON1A, KATNB1, ENOX1, ZNF837, PEX11G, ATRIP, AEN, TMEM223, TTLL12, TIMM13,
ABCF2, TRIM11, FBF1, SBF1, GTF3C1, CCDC167, YARS1, GNB1L, AARS2, CCT3, STK32C, COPE, TXNRD2, VPS37D, FAM53A, ZNF771, RFXANK, IPPK, TRIM28, CORO1B, CDK20, CCDC102A, KRABD1, KRABD3, ESRRA,
MAPK12, RRP36, SNAP47, DCPS, ANKRD13B, NHEJ1, APBA3, SPINDOC, PYCR3, FKRP, MUL1, ABHD8, NECAB3, POLRMT, RANGAP1, TAB1, SESN2, RPUSD1, ATG16L1, HEXIM2, RRP1, TBL2, TONSL, GMEB2, CCDC22,
NCLN, TWF2, DDX31, VAX2, VCP, KCTD5, B3GALT6, APEH, PPP2R1A, CABYR, PARS2, DRP2, ECE2, TG, WDR4, SH3BP5L, METAP1, CLPB, CSNK1G2, CBX8, HROB, LRRC41, UFSP1, GJD3, PPP1R37,
DHX30, PCGF1, NIPSNAP1, GLIS1, POP1, JOSD2, NTMT1, ZNF764, POLD2, SH3GL1, TRIM32, CTU1, EVC2, MLST8, ZNF205, PAFAH1B3, C19orf47, TPGS1, DPP3, GSTP1, VPS18, PPP4C, EMC1, TP53RK, MRPS22,
DVL2, MRM1, FAAP100, DDRGK1, SLC66A1, DCP1B, GART, CTD-2583A14.10, ALG12, C1QBP, MPG, CASTOR1, ZNF668, LARS2, YIF1B, RABL6, RBM10, NOC2L, EXOSC4, FAM86JP, STRA13, TM9SF4, ST3GAL4, NCAPH2, ZNF622,
TMEM38A, DHRS13, MRPL4, RPUSD2, SLC25A22, PPP1R14B, ABHD16B, GAMT, BOP1, OGFOD1, COMMD5, AC068533.7, MORN1, ENTPD6, NAIF1, TLCD1, PPP1R26, IMP4, PIAS4, OGFR, DHX34, DAPK3, CCDC134, POLR1B, XPO5,
SLC25A15, PSMG3, TMEM147, YJU2, KIF7, THOC6, CLTCL1, BLOC1S4, PCSK4, ZNF221, DIABLO, TTI1, PDF, RUVBL1, SEPTIN9, TRAF3IP2, SPHK2, TOP1MT, C1orf50, SMARCA4, FANCE, CEP131, LIPT2, RAB40C, SLX9,
CAPN10, ALG1, NOC4L, NOP2, WASF1, GNL3L, NACC1, DCAF4, RNF126, ZNF747, CCDC85B, FBXW9, AC007192.4, ACOX3, C8orf82, ZFPM1, BCAT2, FBXO10, TSSC4, CCDC78, RSPH9, ZNF787, PITPNM1, HSF2BP, NELFB

Transcription factor: ZNF74 (zinc finger protein 74)
